# hsa-miR-203

Organism: Homo sapiens
Source: miRecords validated targets

Validated targets (3):
- ABL1 (ABL proto-oncogene 1, non-receptor tyrosine kinase): PMID 18538733
- SOCS3 (suppressor of cytokine signaling 3): PMID 17622355
- TP63 (tumor protein p63): PMID 18483491
